microRNA set: Foxk1
Species: Mus musculus
Database: miEAA, TransmiR Transcription factors precursor

microRNAs (5):
- mmu-mir-93
- mmu-mir-6236
- mmu-mir-106b
- mmu-mir-25
- mmu-mir-5627
